# Positive Regulation of Metabolic Process (GO:0009893)

Organism: Homo sapiens
Source: Enrichr library GO Biological Process 2026
Set type: genes annotated to a Gene Ontology biological process
Resource: http://www.geneontology.org/

Genes (48):
ACE2 ACOD1 AGT AGTR1 AKR1C1 AKR1C3 CAMK1D CBR1 CCNB1 CDK1 CDKN1A CHCHD2 CLEC7A DCXR DHRS4 DISP3 F2 GADD45A GHITM GRB2 HTN1 IFNAR1 IFNG IFNLR1 IL10RB
IL4 INS INSR JCHAIN MAPK14 NOX5 OAS1 PARK7 PDGFB PDGFRB PID1 PPARG PRELID1 RIPK1 RNF41 ROMO1 RXRA SIRPA SLC35A4 TGFBR2 THBS1 TP53 ZC3H12A
